Organism: Homo sapiens
Source: Harmonizome dataset Sanger Dependency Map Cancer Cell Line Proteomics
Set type: cell line
Association: gene-cell line associations by differential expression of genes across cell lines
Measurement: protein expression by mass spectrometry

Higher abundance (100):
- AARS2 (alanyl-tRNA synthetase 2, mitochondrial)
- ABLIM3 (actin binding LIM protein family member 3)
- ACP2 (acid phosphatase 2, lysosomal)
- AHCYL1 (adenosylhomocysteinase like 1)
- ARL6IP5 (ARF like GTPase 6 interacting protein 5)
- ARMCX3 (armadillo repeat containing X-linked 3)
- ATF4 (activating transcription factor 4)
- ATP13A1 (ATPase 13A1)
- B3GAT3 (beta-1,3-glucuronyltransferase 3)
- BRD1 (bromodomain containing 1)
- BTN2A1 (butyrophilin subfamily 2 member A1)
- CENPF (centromere protein F)
- CHD1 (chromodomain helicase DNA binding protein 1)
- COL6A1 (collagen type VI alpha 1 chain)
- CTSA (cathepsin A)
- CTSB (cathepsin B)
- CTSZ (cathepsin Z)
- DLD (dihydrolipoamide dehydrogenase)
- DPP4 (dipeptidyl peptidase 4)
- DPP7 (dipeptidyl peptidase 7)
- EEA1 (early endosome antigen 1)
- ERLEC1 (endoplasmic reticulum lectin 1)
- FAF2 (Fas associated factor family member 2)
- FAM184B (family with sequence similarity 184 member B)
- FAM8A1 (family with sequence similarity 8 member A1)
- FUCA1 (alpha-L-fucosidase 1)
- GALNT2 (polypeptide N-acetylgalactosaminyltransferase 2)
- GANAB (glucosidase II alpha subunit)
- GBA1 (glucosylceramidase beta 1)
- GFM2 (GTP dependent ribosome recycling factor mitochondrial GFM2)
- GLB1 (galactosidase beta 1)
- GLMP (glycosylated lysosomal membrane protein)
- GTF2H5 (general transcription factor IIH subunit 5)
- GTSE1 (G2 and S-phase expressed 1)
- HARS2 (histidyl-tRNA synthetase 2, mitochondrial)
- HEXA (hexosaminidase subunit alpha)
- HMGA2 (high mobility group AT-hook 2)
- HS1BP3 (HCLS1 binding protein 3)
- IARS2 (isoleucyl-tRNA synthetase 2, mitochondrial)
- IDUA (alpha-L-iduronidase)
- INTS1 (integrator complex subunit 1)
- ITPR3 (inositol 1,4,5-trisphosphate receptor type 3)
- IVD (isovaleryl-CoA dehydrogenase)
- L1CAM (L1 cell adhesion molecule)
- LACTB (lactamase beta)
- LAMTOR1 (late endosomal/lysosomal adaptor, MAPK and MTOR activator 1)
- LAMTOR2 (late endosomal/lysosomal adaptor, MAPK and MTOR activator 2)
- LAMTOR5 (late endosomal/lysosomal adaptor, MAPK and MTOR activator 5)
- LARS2 (leucyl-tRNA synthetase 2, mitochondrial)
- LEMD2 (LEM domain nuclear envelope protein 2)
- LMAN1 (lectin, mannose binding 1)
- LRP1 (LDL receptor related protein 1)
- LRPAP1 (LDL receptor related protein associated protein 1)
- MAN2B1 (mannosidase alpha class 2B member 1)
- MOGS (mannosyl-oligosaccharide glucosidase)
- MYO1C (myosin IC)
- NCAPD2 (non-SMC condensin I complex subunit D2)
- NDUFA1 (NADH:ubiquinone oxidoreductase subunit A1)
- NDUFA13 (NADH:ubiquinone oxidoreductase subunit A13)
- NDUFB10 (NADH:ubiquinone oxidoreductase subunit B10)
- NDUFB4 (NADH:ubiquinone oxidoreductase subunit B4)
- NDUFB6 (NADH:ubiquinone oxidoreductase subunit B6)
- NDUFB9 (NADH:ubiquinone oxidoreductase subunit B9)
- NEU1 (neuraminidase 1)
- NPC1 (NPC intracellular cholesterol transporter 1)
- OPA3 (outer mitochondrial membrane lipid metabolism regulator OPA3)
- OS9 (OS9 endoplasmic reticulum lectin)
- P4HA2 (prolyl 4-hydroxylase subunit alpha 2)
- PBXIP1 (PBX homeobox interacting protein 1)
- PDCD2L (programmed cell death 2 like)
- PDLIM4 (PDZ and LIM domain 4)
- PEX19 (peroxisomal biogenesis factor 19)
- PFKFB2 (6-phosphofructo-2-kinase/fructose-2,6-biphosphatase 2)
- PLBD2 (phospholipase B domain containing 2)
- PML (PML nuclear body scaffold)
- PMPCA (peptidase, mitochondrial processing subunit alpha)
- POFUT2 (protein O-fucosyltransferase 2)
- POGLUT1 (protein O-glucosyltransferase 1)
- PRAF2 (PRA1 domain family member 2)
- PRCP (prolylcarboxypeptidase)
- QSOX2 (quiescin sulfhydryl oxidase 2)
- RAB13 (RAB13, member RAS oncogene family)
- RNF220 (ring finger protein 220)
- SCAMP3 (secretory carrier membrane protein 3)
- SCARB2 (scavenger receptor class B member 2)
- SERPINE2 (serpin family E member 2)
- SGSH (N-sulfoglucosamine sulfohydrolase)
- SH2D3C (SH2 domain containing 3C)
- SLC25A22 (solute carrier family 25 member 22)
- SLC30A9 (solute carrier family 30 member 9)
- SP100 (SP100 nuclear body protein)
- SYVN1 (synoviolin 1)
- THBS1 (thrombospondin 1)
- TMEM223 (transmembrane protein 223)
- TMX3 (thioredoxin related transmembrane protein 3)
- TNC (tenascin C)
- TNFRSF10B (TNF receptor superfamily member 10b)
- TPP1 (tripeptidyl peptidase 1)
- TUB (TUB bipartite transcription factor)
- WFS1 (wolframin ER transmembrane glycoprotein)

Lower abundance (98):
SAR1A, PPP2CA, LOC101927523, CHMP5, PDXP, PMF1, CTPS2, TBC1D15, KRT16, DOCK5, TIGAR, SPAG7, EED, MYO19, TTLL12, SCAF8, AIMP2, POLDIP3, THYN1, ADISSP, PINX1, PCBP1, MAL2, EML4, YBX3,
YTHDF1, RPS27, BRCA2, MDC1, WBP11, SLC1A4, MACROD1, YWHAH, DNAJC9, EI24, EXOC5, NAA15, DNAJC17, BCAR3, NT5DC1, BCL10, AFG2B, STAT3, INCENP, SPAG9, CDKN2A, ARHGAP12, NBEAL1, KRABD3, COA1,
CCDC6, SNF8, ERCC6L, ITGA7, SRGAP1, POLD1, RAD9A, ACOT2, NCAPG, WRAP53, PITPNB, THOC3, SNU13, HSPA4L, SEPHS1P7, ELAC2, DMD, QTRT1, USP36, BRINP2, RBBP6, CRKL, ZNF598, ANKRD17, DDX20,
DHFR, MASTL, PRKRA, CIC, IRAK2, LRRK1, KCNH1, GBF1, ALKBH5, KPNA2, AASDHPPT, LOC105371242, IFIT3, RPL38, PPID, CTBP2, TTC1, PKP2, OTUD4, LOC101929615, SPC24, GMDS, UBE2A

Set: VMRC-MELG
cell line derived from skin (Catalogue of Somatic Mutations In Cancer)
Link: https://cellmodelpassports.sanger.ac.uk/passports/SIDM00319
